# 7-Ethyl-10-hydroxycamptothecin

Organism: Homo sapiens
Source: DSigDB
Evidence: text mining of abstracts

Genes named with it (13):
- ABCC2 (ATP binding cassette subfamily C member 2): PMID 23953030, 21733184, 21881227, 19771428, 24824514
- AURKB (aurora kinase B): PMID 20814789, 23449330, 20406168, 20694727, 23089802, 24066723
- CDT1 (chromatin licensing and DNA replication factor 1): PMID 21733405, 21733405, 23149859, 23149859, 19495754, 20701553
- ABCG2 (ATP binding cassette subfamily G member 2 (JR blood group)): PMID 20663031, 21216589, 21216589, 19495754, 19495754, 20701553
- PARP2 (poly(ADP-ribose) polymerase 2): PMID 21609311, 24215868, 21372224, 22862168, 21042746, 24577941
- NFKBIL1 (NFKB inhibitor like 1): PMID 24194565, 24194565, 22041697, 23921491, 23921491, 19771428
- EGFR (epidermal growth factor receptor): PMID 23046546, 21459081, 20889729, 22722827, 22722827, 21796439
- PHETA1 (PH domain containing endocytic trafficking adaptor 1): PMID 20833148, 20017140, 24194565, 20716241, 20653675, 20653675
- TOP1 (DNA topoisomerase I): PMID 22171973, 24327519, 21415217, 23653048, 23029106
- CASP3 (caspase 3): PMID 21609311, 20704575, 20704575, 23504048, 21036702, 21042746
- CROT (carnitine O-octanoyltransferase): PMID 20827550, 22551773, 21567204, 22084033, 24194565, 23121194
- TP53 (tumor protein p53): PMID 21372224, 20694727, 22647487, 24683262, 24512730, 25033286
- GYPE (glycophorin E (MNS blood group)): PMID 20562211, 20814789, 21740478, 23789755, 23789755, 24958824
